eye disease
Xenopus laevis, Alliance of Genome Resources disease annotations

An eye and adnexa disease that is located in the eye.

Identifier: DOID:5614
Synonyms: eye diseases; eye disorder
Parent terms: is a sensory system disease
Child terms with annotated genes: Cogan syndrome (2); agenesis of corpus callosum, cardiac, ocular, and genital syndrome (2); corneal disease (139); leprosy (19); microphthalmia (59); lens disease (155); scleral disease (3); ocular motility disease (78); visual pathway disease (36); lacrimal apparatus disease (81); blindness (48); Marfan syndrome (20); glaucoma (150); optic nerve disease (172); pupil disease (6); uveal disease (176); conjunctival disease (44); eyelid disease (66); retinal disease (577); fundus dystrophy (237); Vision Disorders (90); eye adnexa disease (94); Eye Manifestations (2); Ocular Neovascularization (8); Hereditary Eye Diseases (497); Eye Neoplasms (35); Eye Hemorrhage (2); Eye Infections (14); Eye Abnormalities (175); ocular hypertension (152); orbital disease (94); vitreous disease (29); eye degenerative disease (378); refractive error (81)
Further genes annotated only to more specific terms: 1335
Evidence codes: IEA electronic annotation

Associated genes (39):
- col18a1.S (collagen type XVIII alpha 1 S homeolog): implicated via orthology, IEA based on COL18A1 (Hsa)
- hk1.S (hexokinase 1 S homeolog): implicated via orthology, IEA based on HK1 (Hsa)
- f2.L (coagulation factor II, thrombin L homeolog): implicated via orthology, IEA based on F2 (Hsa)
- tnf.L (tumor necrosis factor L homeolog): marker via orthology, IEA based on TNF (Hsa)
- rbp4.L (retinol binding protein 4 L homeolog): implicated via orthology, IEA based on RBP4 (Hsa)
- col18a1.L (collagen type XVIII alpha 1 L homeolog): implicated via orthology, IEA based on COL18A1 (Hsa)
- ctns.L (cystinosin, lysosomal cystine transporter L homeolog): implicated via orthology, IEA based on CTNS (Hsa)
- stra6.L (signaling receptor and transporter of retinol STRA6 L homeolog): implicated via orthology, IEA based on STRA6 (Hsa)
- col2a1.S (collagen, type II, alpha 1 S homeolog): implicated via orthology, IEA based on COL2A1 (Hsa)
- sox2.L (SRY-box 2 L homeolog): implicated via orthology, IEA based on SOX2 (Hsa)
- col2a1.L (collagen, type II, alpha 1 L homeolog): implicated via orthology, IEA based on COL2A1 (Hsa)
- mthfr.L (methylenetetrahydrofolate reductase (NAD(P)H) L homeolog): implicated via orthology, IEA based on MTHFR (Hsa)
- rgs11.L (regulator of G-protein signaling 11 L homeolog): implicated via orthology, IEA based on RGS9 (Hsa)
- tlr3.L (toll like receptor 3 L homeolog): marker via orthology, IEA based on TLR3 (Hsa)
- timp3.S (TIMP metallopeptidase inhibitor 3 S homeolog): implicated via orthology, IEA based on TIMP3 (Hsa)
- rgs9.S (regulator of G-protein signaling 9 S homeolog): implicated via orthology, IEA based on RGS9 (Hsa)
- il18.L (interleukin 18 gene 1 L homeolog): implicated via orthology, IEA based on IL18 (Hsa)
- pax6.L (paired box 6 L homeolog): implicated via orthology, IEA based on PAX6 (Hsa)
- il1b.L (interleukin 1 beta L homeolog): implicated via orthology, IEA based on IL1B (Hsa)
- mmp19.L (matrix metallopeptidase 19 L homeolog): implicated via orthology, IEA based on MMP19 (Hsa)
- mthfr.S (methylenetetrahydrofolate reductase (NAD(P)H) S homeolog): implicated via orthology, IEA based on MTHFR (Hsa)
- rbp4.S (retinol binding protein 4 S homeolog): implicated via orthology, IEA based on RBP4 (Hsa)
- col5a2.L (collagen, type V, alpha 2 L homeolog): implicated via orthology, IEA based on COL5A2 (Hsa)
- ndp.S (norrin cystine knot growth factor NDP S homeolog): implicated via orthology, IEA based on NDP (Hsa)
- timp3.L (TIMP metallopeptidase inhibitor 3 L homeolog): implicated via orthology, IEA based on TIMP3 (Hsa)
- il18.S (interleukin 18 gene 1 S homeolog): implicated via orthology, IEA based on IL18 (Hsa)
- tlr2.S (toll like receptor 2 S homeolog): marker via orthology, IEA based on TLR2 (Hsa)
- f2.S (coagulation factor II, thrombin S homeolog): implicated via orthology, IEA based on F2 (Hsa)
- tnf.S (tumor necrosis factor S homeolog): marker via orthology, IEA based on TNF (Hsa)
- col5a2.S (collagen, type V, alpha 2 S homeolog): implicated via orthology, IEA based on COL5A2 (Hsa)
- pax6.S (paired box 6 S homeolog): implicated via orthology, IEA based on PAX6 (Hsa)
- ndp.L (norrin cystine knot growth factor NDP L homeolog): implicated via orthology, IEA based on NDP (Hsa)
- fgfr1.L (fibroblast growth factor receptor 1 L homeolog): implicated via orthology, IEA based on FGFR1 (Hsa)
- tlr2.L (toll like receptor 2 L homeolog): marker via orthology, IEA based on TLR2 (Hsa)
- fgfr1.S (fibroblast growth factor receptor 1 S homeolog): implicated via orthology, IEA based on FGFR1 (Hsa)
- hk1.L (hexokinase 1 L homeolog): implicated via orthology, IEA based on HK1 (Hsa)
- il1b.S (interleukin 1 beta S homeolog): implicated via orthology, IEA based on IL1B (Hsa)
- stra6.S (signaling receptor and transporter of retinol STRA6 S homeolog): implicated via orthology, IEA based on STRA6 (Hsa)
- sox2.S (SRY-box 2 S homeolog): implicated via orthology, IEA based on SOX2 (Hsa)
